GO term: XTP diphosphatase activity
Species: Mus musculus
Database: Gene Ontology annotations
Description: Catalysis of the reaction: XTP + H2O = XMP + H+ + diphosphate.
Identifier: GO:0036222
Synonyms: XTP pyrophosphohydrolase activity; XTPase activity
Parent terms: is a nucleoside triphosphate diphosphatase activity
Aspect: molecular function
Evidence codes: IBA biological aspect of ancestor; IEA electronic annotation; ISO sequence orthology

Genes annotated directly (1):
- Itpa (inosine triphosphatase (nucleoside triphosphate pyrophosphatase)): enables, IBA; IEA; ISO
